# abnormality of unsaturated fatty acid metabolism

Organism: Homo sapiens
Source: Harmonizome dataset GWASdb SNP-Phenotype Associations
Set type: phenotype
Association: gene-phenotype associations by manual GWAS curation
Measurement: genetic association by data aggregation from genome-wide association and other genetic association studies

An abnormality of unsaturated fatty acid metabolism. (Human Phenotype Ontology, HP_0011022)

Genes (30):
- MYRF (myelin regulatory factor)
- FADS1 (fatty acid desaturase 1)
- FADS2 (fatty acid desaturase 2)
- SPARC (secreted protein acidic and cysteine rich)
- ELOVL2 (ELOVL fatty acid elongase 2)
- GRIK2 (glutamate ionotropic receptor kainate type subunit 2)
- SETBP1 (SET binding protein 1)
- HRH4 (histamine receptor H4)
- RAB3IL1 (RAB3A interacting protein like 1)
- CSMD1 (CUB and Sushi multiple domains 1)
- KIF26B (kinesin family member 26B)
- MAP7 (microtubule associated protein 7)
- PRR11 (proline rich 11)
- RSPO3 (R-spondin 3)
- ADRA1A (adrenoceptor alpha 1A)
- ST3GAL1 (ST3 beta-galactoside alpha-2,3-sialyltransferase 1)
- NAV2 (neuron navigator 2)
- TMEM132D (transmembrane protein 132D)
- MACROD2 (mono-ADP ribosylhydrolase 2)
- CCDC6 (coiled-coil domain containing 6)
- QSOX1 (quiescin sulfhydryl oxidase 1)
- BAALC (BAALC binder of MAP3K1 and KLF4)
- SLIT2 (slit guidance ligand 2)
- PRKN (parkin RBR E3 ubiquitin protein ligase)
- PDE3A (phosphodiesterase 3A)
- ANKS1A (ankyrin repeat and sterile alpha motif domain containing 1A)
- PDXDC1 (pyridoxal dependent decarboxylase domain containing 1)
- ZNF626 (zinc finger protein 626)
- NPAS3 (neuronal PAS domain protein 3)
- N4BP2 (NEDD4 binding protein 2)

Link: http://jjwanglab.org/gwasdb/gwasdb2/gwasdb2/go_trait/HP:0011022
